Gene list: Dissecting Abdominal Aortic Aneurysm
Species: Homo sapiens
Database: Harmonizome dataset DisGeNET Gene-Disease Associations
Link: https://www.disgenet.org/browser/0/1/0/C0302465
Set type: disease
Association: gene-disease associations curated from genetic association studies
Measurement: genetic association by data aggregation from genome-wide association and other genetic association studies

Genes (7):
- IL10 (interleukin 10)
- ANGPT2 (angiopoietin 2)
- VDR (vitamin D receptor)
- APOE (apolipoprotein E)
- AGT (angiotensinogen)
- SLC5A2 (solute carrier family 5 member 2)
- VPS51 (VPS51 subunit of GARP complex)
